Organism: Homo sapiens
Source: Harmonizome dataset PFOCR Pathway Figure Associations 2024
Set type: pathway
Association: protein-pathway associations extracted from figures in published literature
Measurement: association by literature curation

Genes (11):
MAFA, NODAL, HNF4A, FOXA2, PTF1A, SOX9, NANOG, EGF, SOX17, CXCR4, PDX1

Set: PMC2832838__F1
CONVERTING HUMAN PLURIPOTENT STEM CELLS INTO BETA CELLS: RECENT ADVANCES AND FUTURE CHALLENGES (Pathway Figure Optical Character Recognition, )
Study: PMC2832838
Link: https://pfocr.wikipathways.org/figures/PMC2832838__F1.html
